Set: negative regulation of fusion cell fate specification (GO:0035157)
Species: Drosophila melanogaster
Database: FlyEnrichr library GO Biological Process GeneRIF Predicted zscore
Set type: genes predicted for the term from their co-expression with genes already linked to it

Genes (18):
gro, nito, Cbp80, tgo, Rox8, mnb, Prp40, pnut, Hmr, pzg, Chro, mbt, wls, Lam, egg, BubR1, Ino80, XNP
